Organism: Macaca mulatta
Source: Gene Ontology annotations
Aspect: biological process
Evidence codes: IEA electronic annotation; ISS sequence or structural similarity

Genes annotated directly (1):
- GAS6 (growth arrest specific 6): involved in, IEA; ISS

Genes annotated directly: involved in, IEA (11):
BAG3, CAMK1, EMD, MLLT6, PRP4K, RAPGEF3, RBM22, SFN, SIRT6, XPO4, YWHAE

GO term: positive regulation of protein export from nucleus
Any process that activates or increases the frequency, rate or extent of directed movement of proteins from the nucleus into the cytoplasm.
Identifier: GO:0046827
Synonyms: positive regulation of protein export from cell nucleus; positive regulation of protein export out of nucleus; positive regulation of protein transport from nucleus to cytoplasm; positive regulation of protein-nucleus export; up regulation of protein export from nucleus; up-regulation of protein export from nucleus
Parent terms: is a positive regulation of nucleocytoplasmic transport; is a regulation of protein export from nucleus; is a positive regulation of intracellular protein transport
Regulates: positively regulates protein export from nucleus
